male gonad development (GO:0008584)
Caenorhabditis elegans, WormEnrichr library Coexpression Predicted GO Biological Process 2018

Set type: genes predicted for the term from their co-expression with genes already linked to it

Genes (172):
afd-1, ain-2, alg-2, amx-1, ani-1, arf-1, arr-1, asd-1, atg-7, bra-1, brc-1, C33A11.2, C56E6.2, cam-1, capg-1, cav-1, cbp-1, cdc-14, cdc-25.2, cdh-4, cdl-1, cdt-1, cec-4, ced-11, ced-4,
ced-9, ceh-20, ceh-27, ceh-36, ceh-43, cfz-2, chd-3, cht-1, cls-3, cnt-2, coh-1, copz-1, cya-1, cyd-1, cyk-4, dgn-1, dhhc-1, div-1, dpff-1, dpy-22, dpy-26, dpy-27, dpy-28, dsh-2, ebax-1,
efn-4, egl-27, elof-1, elt-1, emb-5, epc-1, epg-2, epg-7, eya-1, F33H2.3, fox-1, gei-4, gex-2, gfi-3, gfl-1, git-1, gna-1, ham-1, ham-3, hcp-6, hel-1, hid-1, his-72, hlh-14, hlh-2,
hmg-1.1, hmg-1.2, hmp-1, hrpa-1, hst-6, K11G12.6, kin-32, kle-2, let-19, let-418, let-526, lgg-1, lgl-1, lin-12, lin-15B, lin-35, lin-53, lin-66, lnp-1, lsy-12, lsy-2, mab-20, mcd-1, mcm-7, mdf-2,
mec-8, mep-1, mig-13, mig-14, mig-2, mis-12, mls-2, nono-1, nrde-3, nsy-1, ntl-2.1, panl-3, pbrm-1, pha-4, pig-1, pix-1, pkn-1, pola-1, pop-1, pri-1, R04A9.7, rbr-2, ref-2, rho-1, rnp-2,
rnp-3, rnst-2, rsp-2, rsp-4, rsp-6, sam-4, sax-3, scc-3, sdc-1, sdn-1, sdz-28, sel-12, set-1, set-16, set-2, sex-1, sli-1, sms-2, snfc-5, snr-3, sop-2, sor-1, spat-3, spdl-1, spr-3,
spr-4, sup-26, sur-2, swan-1, swsn-1, sys-1, tam-1, tbx-8, top-2, tsp-21, ubc-3, ulp-2, unc-130, unc-37, unc-84, wnk-1, wrm-1, xnp-1, xol-1, zeel-1, zen-4, ztf-11
